Organism: Mus musculus
Source: miEAA, GO Annotations indirect mature

microRNAs (171):
mmu-miR-202-3p, mmu-miR-294-3p, mmu-miR-148a-3p, mmu-miR-712-5p, mmu-miR-1931, mmu-miR-331-3p, mmu-miR-706, mmu-miR-3471, mmu-miR-486a-5p, mmu-miR-466d-3p, mmu-miR-466a-3p, mmu-miR-106a-5p, mmu-let-7i-5p, mmu-miR-297b-5p, mmu-miR-152-3p, mmu-miR-466a-5p, mmu-miR-125b-5p, mmu-miR-1192, mmu-miR-376b-3p, mmu-miR-381-3p, mmu-miR-129-1-3p, mmu-miR-350-3p, mmu-miR-295-3p, mmu-miR-297a-5p, mmu-let-7b-5p,
mmu-miR-148b-3p, mmu-miR-1195, mmu-miR-541-5p, mmu-let-7f-5p, mmu-miR-1198-5p, mmu-miR-19a-3p, mmu-miR-27b-3p, mmu-miR-344d-3p, mmu-miR-136-5p, mmu-miR-93-5p, mmu-miR-150-5p, mmu-miR-466l-5p, mmu-miR-290a-5p, mmu-miR-466q, mmu-miR-329-3p, mmu-miR-124-3p, mmu-miR-351-5p, mmu-miR-3082-5p, mmu-miR-546, mmu-miR-292a-5p, mmu-miR-1896, mmu-let-7d-5p, mmu-miR-3100-5p, mmu-miR-695, mmu-miR-135a-5p,
mmu-miR-343, mmu-miR-1b-5p, mmu-miR-23b-5p, mmu-miR-125a-5p, mmu-miR-466f-3p, mmu-miR-425-5p, mmu-miR-3089-5p, mmu-miR-467b-5p, mmu-miR-98-5p, mmu-miR-7017-5p, mmu-miR-410-5p, mmu-miR-7b-5p, mmu-miR-1943-5p, mmu-miR-140-5p, mmu-let-7a-5p, mmu-miR-375-3p, mmu-let-7g-5p, mmu-miR-466b-3p, mmu-miR-297b-3p, mmu-miR-369-5p, mmu-miR-3473d, mmu-miR-16-5p, mmu-miR-5125, mmu-miR-3104-5p, mmu-miR-188-3p,
mmu-miR-291a-3p, mmu-miR-495-3p, mmu-miR-1894-5p, mmu-miR-362-3p, mmu-miR-5119, mmu-miR-450b-3p, mmu-miR-201-5p, mmu-miR-212-3p, mmu-miR-466o-3p, mmu-miR-467f, mmu-miR-105, mmu-miR-1187, mmu-miR-489-3p, mmu-miR-10a-5p, mmu-miR-466i-5p, mmu-miR-369-3p, mmu-miR-106b-5p, mmu-miR-673-5p, mmu-miR-324-3p, mmu-miR-181b-5p, mmu-miR-374b-5p, mmu-miR-181a-5p, mmu-miR-717, mmu-miR-296-3p, mmu-miR-185-5p,
mmu-miR-182-5p, mmu-miR-5627-5p, mmu-miR-1953, mmu-miR-302b-3p, mmu-miR-298-5p, mmu-miR-466k, mmu-miR-7a-5p, mmu-miR-146a-5p, mmu-miR-23b-3p, mmu-miR-29a-3p, mmu-miR-466e-3p, mmu-miR-3095-5p, mmu-miR-129-5p, mmu-miR-466p-3p, mmu-miR-741-3p, mmu-miR-7578, mmu-miR-302d-3p, mmu-miR-17-5p, mmu-miR-466m-3p, mmu-miR-15a-5p, mmu-miR-5135, mmu-miR-216b-5p, mmu-miR-223-3p, mmu-miR-539-3p, mmu-miR-328-3p,
mmu-miR-674-5p, mmu-miR-434-3p, mmu-miR-186-5p, mmu-miR-1961, mmu-miR-1938, mmu-miR-3097-3p, mmu-miR-486b-5p, mmu-miR-665-3p, mmu-miR-3473a, mmu-miR-542-3p, mmu-let-7e-5p, mmu-miR-3097-5p, mmu-miR-3065-5p, mmu-miR-10b-5p, mmu-miR-466p-5p, mmu-miR-467g, mmu-miR-466d-5p, mmu-miR-882, mmu-let-7c-5p, mmu-miR-466c-3p, mmu-miR-1960, mmu-miR-669c-3p, mmu-miR-1199-5p, mmu-miR-339-5p, mmu-miR-3473c,
mmu-miR-24-3p, mmu-miR-297c-5p, mmu-miR-9-5p, mmu-miR-20a-5p, mmu-miR-302a-3p, mmu-miR-129-2-3p, mmu-miR-697, mmu-miR-26a-5p, mmu-miR-207, mmu-miR-669f-3p, mmu-miR-511-3p, mmu-miR-200b-3p, mmu-miR-216a-5p, mmu-miR-466e-5p, mmu-miR-3110-5p, mmu-miR-31-5p, mmu-miR-203-3p, mmu-miR-344e-3p, mmu-miR-410-3p, mmu-miR-27a-3p, mmu-miR-142a-3p

microRNA set: positive regulation of interleukin-1 beta production (GO:0032731)
